Organism: Drosophila melanogaster
Source: Alliance of Genome Resources curated wild-type expression

Genes expressed here (1):
- tll (tailless): (embryonic stage 11, in situ reporter) PMID:12835380

Structure: Pcd1 neuroblast
Neuroblast 1 of the dorsal central protocerebrum.
Identifier: FBbt:00005864
Parent terms: is a dorsal central protocerebral neuroblast
